GO term: positive regulation of type I interferon production
Species: Macaca mulatta
Database: Gene Ontology annotations
Description: Any process that activates or increases the frequency, rate, or extent of type I interferon production. Type I interferons include the interferon-alpha, beta, delta, episilon, zeta, kappa, tau, and omega gene families.
Identifier: GO:0032481
Synonyms: positive regulation of type I IFN production; up regulation of type I interferon production; up-regulation of type I interferon production; upregulation of type I interferon production
Parent terms: is a positive regulation of cytokine production; is a regulation of type I interferon production
Regulates: positively regulates type I interferon production
Child terms with annotated genes: positive regulation of interferon-alpha production (23); positive regulation of interferon-beta production (35)
Aspect: biological process
Evidence codes: IBA biological aspect of ancestor; IEA electronic annotation

Genes annotated directly (2):
- STING1 (stimulator of interferon response cGAMP interactor 1): involved in, IEA; IBA
- TICAM1 (TIR domain containing adaptor molecule 1): involved in, IEA; IBA

Genes annotated directly: involved in, IEA (29):
- TRAF3 (TNF receptor associated factor 3)
- USP22 (ubiquitin specific peptidase 22)
- TRIM28 (tripartite motif containing 28)
- IRF1 (interferon regulatory factor 1)
- SYK (spleen associated tyrosine kinase)
- TRAF3IP3 (TRAF3 interacting protein 3)
- IRF7 (interferon regulatory factor 7)
- DHX33 (DEAH-box helicase 33)
- CD14 (CD14 molecule)
- TRAF6 (TNF receptor associated factor 6)
- RAB2B (RAB2B, member RAS oncogene family)
- TANK (TRAF family member associated NFKB activator)
- KPNA2 (karyopherin subunit alpha 2)
- IRAK1 (interleukin 1 receptor associated kinase 1)
- IRF5 (interferon regulatory factor 5)
- XIAP (X-linked inhibitor of apoptosis)
- PLCG2 (phospholipase C gamma 2)
- DHX58 (DExH-box helicase 58)
- TRIM15 (tripartite motif containing 15)
- PBLD (phenazine biosynthesis like protein domain containing)
- DDX3X (DEAD-box helicase 3 X-linked)
- PQBP1 (polyglutamine binding protein 1)
- G3BP1 (G3BP stress granule assembly factor 1)
- IRF3 (interferon regulatory factor 3)
- MYD88 (MYD88 innate immune signal transduction adaptor)
- UAP1 (UDP-N-acetylglucosamine pyrophosphorylase 1)
- MAVS (mitochondrial antiviral signaling protein)
- GAPDH (glyceraldehyde-3-phosphate dehydrogenase)
- GSK3B (glycogen synthase kinase 3 beta)

Genes annotated directly: involved in, IBA; IEA (4):
- CGAS (cyclic GMP-AMP synthase)
- IKBKE (inhibitor of nuclear factor kappa B kinase subunit epsilon)
- TBK1 (TANK binding kinase 1)
- ZCCHC3 (zinc finger CCHC-type containing 3)

Further genes annotated to more specific terms (36):
RNF135, NMB, TRIM65, STAT1, TLR7, OAS1, OAS2, PTPN11, LOC693438, OAS3, HMGB2, NMBR, POLR3F, PTPN22, POLR3B, ISG15, HSP90AA1, POLR3A, POLR3C, DHX36, POLR3D, SETD2, TLR8, TLR3, CHUK,
POLR3G, TLR4, HSPD1, DHX35, TOMM70, ARRDC4, RIOK3, MMP12, RIGI, DHX9, TLR9
